neuroblast division in subventricular zone
Macaca mulatta, Gene Ontology annotations

The division of neuroblasts in the subventricular zone of the forebrain. The interneuron precursors that these cells give rise to include adult olfactory bulb interneurons and migrate tangentially.

Identifier: GO:0021849
Parent terms: is a neuroblast division; part of cell proliferation in forebrain
Aspect: biological process
Evidence codes: IBA biological aspect of ancestor; IEA electronic annotation

Genes annotated directly (3):
- AKNA (AT-hook transcription factor): involved in, IBA; IEA
- NUMB (NUMB endocytic adaptor protein): involved in, IEA
- NUMBL (NUMB like endocytic adaptor protein): involved in, IEA
